Organism: Homo sapiens
Source: TransmiR v3, ChIP-seq

Level 1: binding at a predicted promoter (17):
hsa-mir-10396a, hsa-mir-12136, hsa-mir-1302-10, hsa-mir-1302-3, hsa-mir-2467, hsa-mir-340, hsa-mir-3648-2, hsa-mir-4440, hsa-mir-4441, hsa-mir-4485, hsa-mir-4503, hsa-mir-4793, hsa-mir-626, hsa-mir-6728, hsa-mir-6835, hsa-mir-6859-2, hsa-mir-7-3

Level 2: binding at a promoter supported by high-throughput data (16):
hsa-mir-6512 hsa-mir-3121 hsa-mir-591 hsa-mir-6859-3 hsa-mir-4774 hsa-mir-5094 hsa-mir-5009 hsa-mir-3680-1 hsa-mir-2909 hsa-mir-5001 hsa-mir-6866 hsa-mir-762 hsa-mir-1253 hsa-mir-6070 hsa-mir-579 hsa-mir-5000

Transcription factor: ZNF451 (zinc finger protein 451)
